# PD216798

Organism: Homo sapiens
Source: Probes & Drugs

Targets (5):
- HTR1B (5-hydroxytryptamine receptor 1B): biochemical pActivity 5.23
- HTR2B (5-hydroxytryptamine receptor 2B): biochemical pActivity 4.94
- HTR2C (5-hydroxytryptamine receptor 2C): biochemical pActivity 5.26
- HTR1A (5-hydroxytryptamine receptor 1A): biochemical pActivity 5.8
- HTR2A (5-hydroxytryptamine receptor 2A): biochemical pActivity 4.94
